hey2
Homo sapiens, Harmonizome dataset GeneRIF Biological Term Annotations

hes-related family bHLH transcription factor with YRPW motif 2. This gene encodes a member of the hairy and enhancer of split-related (HESR) family of basic helix-loop-helix (bHLH)-type transcription factors. The encoded protein forms homo- or hetero-dimers that localize to the nucleus and interact with a histone deacetylase complex to repress transcription. Expression of this gene is induced by the Notch signal transduction pathway. Two similar and redundant genes in mouse are required for embryonic cardiovascular development, and are also implicated in neurogenesis and somitogenesis. Alternatively spliced transcript variants have been found, but their biological validity has not been determined. [provided by RefSeq, Jul 2008] (NCBI Entrez Gene Database, 23493)

Set type: biological term
Association: gene-biological term associations from literature-supported statements describing functions of genes
Measurement: association by literature curation

Genes (10):
- SCN5A (sodium voltage-gated channel alpha subunit 5)
- HEY2 (hes related family bHLH transcription factor with YRPW motif 2)
- NOTCH1 (notch receptor 1)
- NR2F2 (nuclear receptor subfamily 2 group F member 2)
- NOTCH2 (notch receptor 2)
- NOTCH3 (notch receptor 3)
- JAG1 (jagged canonical Notch ligand 1)
- SCN10A (sodium voltage-gated channel alpha subunit 10)
- SIRT1 (sirtuin 1)
- HES1 (hes family bHLH transcription factor 1)
